Disease: esophageal atresia/tracheoesophageal fistula
Species: Xenopus tropicalis
Database: Alliance of Genome Resources disease annotations
Description: A gastrointestinal system disease that is characterized by abnormal development of the esophagus and trachea where the upper esophagus does not connect (atresia) to the lower esophagus and stomach and may also include tracheoesophageal fistula where the esophagus and the trachea are abnormally connected which allows fluids from the esophagus to get into the airways and interfere with breathing.
Identifier: DOID:0080171
Synonyms: Ea-Tef; esophageal atresia and/or tracheoesophageal fistula; esophageal atresia with or without tracheoesophageal fistula; tracheoesophageal fistula with or without esohageal atresia
Parent terms: is a esophageal atresia; is a Tracheoesophageal Fistula
Evidence codes: IEA electronic annotation

Associated genes (5):
- ctnna3 (catenin alpha 3): implicated via orthology, IEA based on CTNNA3 (Hsa)
- gli2 (GLI family zinc finger 2): marker via orthology, IEA based on Gli2 (Rno)
- hnf1b (HNF1 homeobox B): implicated via orthology, IEA based on HNF1B (Hsa)
- nog (noggin): implicated via orthology, IEA based on Nog (Mmu)
- shh (sonic hedgehog): marker via orthology, IEA based on Shh (Rno)
